Organism: Mus musculus
Source: TFLink, small- and large-scale evidence (part 1 of 3)

Targets (7884):
1110004F10Rik, 1500011B03Rik, 1700001O22Rik, 1700012B07Rik, 1700013G24Rik, 1700028K03Rik, 1700064H15Rik, 1810010H24Rik, 1810049J17Rik, 2010109A12Rik, 2210016L21Rik, 2310009B15Rik, 2310022A10Rik, 2310057M21Rik, 2310061I04Rik, 2410002F23Rik, 2610021A01Rik, 2810021J22Rik, 2810408A11Rik, 2900026A02Rik, 4833439L19Rik, 4921504E06Rik, 4930408O17Rik, 4930447C04Rik, 4930503L19Rik,
4930507D05Rik, 4930519P11Rik, 4931422A03Rik, 4933408J17Rik, 4933409G03Rik, 4933424G06Rik, 4933427D14Rik, 4933428G20Rik, 6430548M08Rik, 6430550D23Rik, 8030474K03Rik, 9130213A22Rik, 9430015G10Rik, 9530068E07Rik, A130057D12Rik, A330017A19Rik, A530084C06Rik, A730061H03Rik, A730071L15Rik, A930033H14Rik, Aacs, Aagab, Aak1, Aamdc, Aanat,
Aars2, Aarsd1, Aasdh, Aasdhppt, Aatf, Aatk, Abat, Abca1, Abca14, Abca17, Abca2, Abca3, Abca4, Abca5, Abca8a, Abcb4, Abcb9, Abcc12, Abcc2, Abcc9, Abcd1, Abcd3, Abcf1, Abcf3, Abcg1,
Abcg2, Abcg3, Abhd10, Abhd11, Abhd12, Abhd12b, Abhd14a, Abhd14b, Abhd15, Abhd16a, Abhd17a, Abhd18, Abhd2, Abhd3, Abhd5, Abhd6, Abhd8, Abi2, Abi3, Abitram, Abl1, Abl2, Ablim1, Abr, Abraxas1,
Abraxas2, Abtb1, Abtb3, Acaa2, Acaca, Acacb, Acad10, Acad11, Acad12, Acadl, Acads, Acadsb, Acan, Acap3, Acat2, Acat3, Acbd4, Ace, Acer2, Ache, Acin1, Acly, Acot1, Acot13, Acot7,
Acox1, Acp1, Acp4, Acp6, Acp7, Acsf2, Acsf3, Acsl3, Acsl6, Acss1, Acss2, Acss3, Actb, Actg1, Actg2, Actl6a, Actl6b, Actn1, Actn2, Actn3, Actn4, Actr1b, Actr3, Actr3b, Actrt3,
Acvr1, Acvr1c, Acvr2a, Acvrl1, Acy1, Acyp1, Ada, Adad1, Adam11, Adam17, Adam18, Adam19, Adam2, Adam22, Adam23, Adam32, Adam33, Adam9, Adamts10, Adamts14, Adamts15, Adamts18, Adamts20, Adamts4, Adamts6,
Adamts8, Adamtsl3, Adamtsl4, Adamtsl5, Adar, Adarb1, Adat3, Adck2, Adck5, Adcy10, Adcy2, Adcy3, Adcy8, Adcy9, Adcyap1r1, Add1, Adgb, Adgra1, Adgra3, Adgrb1, Adgrb2, Adgre5, Adgrg2, Adgrl1, Adgrl2,
Adgrl3, Adh5, Adi1, Adipor2, Adk, Adnp, Ado, Adora1, Adora2b, Adpgk, Adprh, Adprm, Adprs, Adra1a, Adra1b, Adrb2, Adrm1, Adsl, Adss1, Aebp1, Aebp2, Aen, Afap1, Afap1l1, Afap1l2,
Afdn, Aff1, Aff4, Afg1l, Afg2a, Aga, Agap1, Agap2, Agap3, Agbl2, Agbl3, Agbl4, Agbl5, Agk, Agl, Ago1, Ago3, Agpat1, Agpat2, Agpat3, Agpat4, Agps, Agrn, Agrp, Agtpbp1,
Agtrap, Agxt, Ahcyl1, Ahdc1, Ahi1, Ahnak, Ahnak2, Ahrr, Ahsa1, Ahsa2, AI854703, Aicda, Aida, Aif1l, Aifm1, Aifm2, Aifm3, Aig1, Aimp1, Aip, Airim, Ajap1, AK157302, Ak2, Ak4,
Ak8, Ak9, Akain1, Akap1, Akap10, Akap14, Akap17b, Akap5, Akap7, Akip1, Akr1a1, Akr7a5, Akt1s1, Akt2, Alad, Alas1, Alcam, Aldh16a1, Aldh18a1, Aldh1a3, Aldh1b1, Aldh1l2, Aldh4a1, Aldh6a1, Aldh7a1,
Aldh9a1, Aldoa, Aldoart1, Alg1, Alg10, Alg11, Alg12, Alg2, Alg5, Alg6, Alg8, Alg9, Alk, Alkal1, Alkbh3, Alkbh4, Alkbh5, Alms1, Alox15, Alox5, Alox5ap, Alpk3, Alpl, Als2cl, Alx3,
Alyref, Amacr, Amd1, Amdhd1, Amdhd2, Amer3, Amh, Amigo1, Amigo2, Amotl1, Amotl2, Ampd2, Amz1, Amz2, Anapc10, Anapc11, Anapc13, Anapc15-ps, Anapc16, Anapc2, Anapc4, Angptl2, Ank, Ank1, Ank2,
Ank3, Ankef1, Ankhd1, Ankib1, Ankle2, Ankmy2, Ankra2, Ankrd10, Ankrd13b, Ankrd13d, Ankrd16, Ankrd17, Ankrd24, Ankrd29, Ankrd33b, Ankrd34b, Ankrd35, Ankrd37, Ankrd39, Ankrd40, Ankrd44, Ankrd45, Ankrd46, Ankrd50, Ankrd52,
Ankrd54, Ankrd6, Ankrd60, Ankrd9, Anks1b, Anks3, Anks6, Ankzf1, Anln, Ano1, Ano10, Ano4, Ano7, Anp32a, Anpep, Anxa11, Anxa2, Anxa6, Ap1ar, Ap1b1, Ap1g2, Ap1m1, Ap1m2, Ap2a1, Ap2a2,
Ap2b1, Ap2m1, Ap3b1, Ap3m1, Ap3m2, Ap4b1, Ap5m1, Ap5s1, Ap5z1, Apaf1, Apba1, Apbb1ip, Apbb2, Apbb3, Apc, Apc2, Apcdd1, Apeh, Apex1, Aph1b, Apmap, Apobec3, Apoc2, Apoh, Apol8,
App, Appl2, Aqp11, Aqp3, Aqp5, Aqr, Arap1, Arap2, Arc, Areg, Arf1, Arf3, Arf4, Arfgap2, Arfgap3, Arfgef1, Arfgef3, Arfip1, Arfip2, Arfrp1, Arhgap10, Arhgap11a, Arhgap12, Arhgap18, Arhgap22,
Arhgap23, Arhgap26, Arhgap27, Arhgap29, Arhgap31, Arhgap33, Arhgap35, Arhgap36, Arhgap4, Arhgap44, Arhgdib, Arhgdig, Arhgef1, Arhgef10, Arhgef10l, Arhgef11, Arhgef15, Arhgef16, Arhgef17, Arhgef18, Arhgef25, Arhgef26, Arhgef37, Arhgef39, Arhgef4,
Arhgef40, Arhgef5, Arhgef6, Arhgef7, Arid1a, Arid2, Arid3a, Arid3b, Arid3c, Arid4a, Arid4b, Arid5b, Ark2n, Arl1, Arl10, Arl14ep, Arl15, Arl16, Arl2bp, Arl3, Arl4a, Arl4c, Arl4d, Arl5b, Arl6,
Arl6ip4, Arl6ip6, Armc10, Armc2, Armc6, Armc7, Armc9, Armcx4, Armh1, Arnt, Arnt2, Arpc1a, Arpc1b, Arpc3, Arpc4, Arpc5, Arpc5l, Arpp19, Arrb1, Arrb2, Arrdc1, Arrdc3, Arsa, Arsg, Artn,
Arv1, Arvcf, Arx, Arxes1, Arxes2, Asah1, Asap2, Asap3, Asb1, Asb15, Asb7, Ascc1, Ascc2, Ascc3, Ascl1, Ascl3, Ascl4, Asf1b, Ash1l, Ash2l, Asic2, Asl, Asns, Asnsd1, Aspa,
Asphd1, Aspscr1, Asrgl1, Ass1, Aste1, Astl, Astn1, Asxl2, Asxl3, Atad1, Atad3a, Atat1, Ate1, Atf3, Atf5, Atf7, Atf7ip2, Atg10, Atg101, Atg12, Atg13, Atg14, Atg16l2, Atg2a, Atg2b,
Atg3, Atg4b, Atg4c, Atg7, Atg9a, Atg9b, Atic, Atl1, Atl2, Atl3, Atmin, Atn1, Atoh7, Atoh8, Atosa, Atosb, Atox1, Atp10d, Atp11a, Atp12a, Atp13a2, Atp13a3, Atp1a3, Atp1b1, Atp2a2,
Atp2a3, Atp2b2, Atp2c1, Atp2c2, Atp5f1b, Atp5f1c, Atp5f1d, Atp5mc2, Atp5mj, Atp5mk, Atp5pd, Atp5pf, Atp5po, Atp6ap1, Atp6v0a1, Atp6v0a2, Atp6v0b, Atp6v0c, Atp6v0d1, Atp6v0e, Atp6v1a, Atp6v1b2, Atp6v1c1, Atp6v1c2, Atp6v1d,
Atp6v1g2, Atp7a, Atp7b, Atp8a1, Atp8a2, Atp8b1, Atp8b2, Atp8b3, Atp8b5, Atp9a, Atp9b, Atpaf1, Atpaf2, Atpsckmt, Atraid, Atrip, Atrnl1, Atrx, Atxn1l, Atxn2l, Atxn3, Atxn7l2, Atxn7l3, AU018091, AU041133,
Auh, Aunip, Aurkaip1, Aurkb, Auts2, Avpr1b, AW554918, Axdnd1, Axin2, Axl, AY074887, Aym1, Azi2, Azin1, Azin2, B3galnt2, B3galt6, B3gat1, B3gnt2, B3gnt5, B3gnt7, B4galnt1, B4galnt3, B4galnt4, B4galt1,
B4galt5, B4galt7, B930094E09Rik, B9d1, Bacc1, Bace1, Bace2, Bad, Bag1, Bag2, Bag6, Baiap2, Baiap2l1, Baiap2l2, Baiap3, Bambi, Banp, Bap1, Barhl1, Barhl2, Barx2, Basp1, Batf2, Batf3, Baz1b,
Bbc3, Bbip1, Bbof1, Bbs10, Bbs12, Bbs5, Bbs7, Bbx, BC024139, BC034090, BC049762, Bcam, Bcan, Bcap31, Bcar1, Bcar3, Bcas1, Bcas2, Bcas3, Bcat1, Bcat2, Bccip, Bckdha, Bckdhb, Bckdk,
Bcl11a, Bcl11b, Bcl2, Bcl2l1, Bcl2l11, Bcl2l12, Bcl2l13, Bcl2l2, Bcl3, Bcl7c, Bclaf3, Bcor, Bcorl1, Bcs1l, Bdh1, Bdkrb1, Bdnf, Bdp1, Becn1, Begain, Bend5, Bend7, Best2, Bfar, Bhlha15,
Bhlhe40, Bhlhe41, Bhmt, Bhmt2, Bicc1, Bicd1, Bicd2, Bicdl1, Bin1, Bin2, Birc2, Birc3, Birc6, Blcap, Blmh, Bloc1s1, Bloc1s2, Bloc1s3, Bloc1s6, Bltp1, Bltp3a, Blvra, Blvrb, Bmf, Bmi1,
Bmp1, Bmp2k, Bmp7, Bmp8a, Bmper, Bmpr1a, Bmpr1b, Bms1, Bnc1, Bnc2, Bnip3, Bnip3l, Bod1, Bok, Bola1, Bola3, Boll, Bop1, Bphl, Bpi, Bpnt1, Bptf, Brap, Brca1, Brca2,
Brcc3, Brd1, Brd10, Brd2, Brd3, Brd9, Brdt, Brinp2, Brip1, Brix1, Brms1, Brms1l, Brox, Brpf1, Brsk2, Brwd1, Brwd3, Bscl2, Bsdc1, Bsg, Bsn, Bsnd, Bspry, Btbd10, Btbd18,
Btbd19, Btbd2, Btbd8, Btf3l4, Btg2, Btg3, Bub1, Bub3, Bud31, Bzw2, C1galt1c1, C1ql1, C1qtnf2, C1qtnf4, C8g, Ca10, Ca11, Ca2, Ca4, Ca6, Ca7, Ca8, Cab39, Cab39l, Cabp7,
Cabyr, Cacfd1, Cacna1a, Cacna1b, Cacna1c, Cacna1d, Cacna1g, Cacna1h, Cacna1i, Cacna2d1, Cacna2d2, Cacna2d3, Cacna2d4, Cacnb1, Cacnb2, Cacnb3, Cacnb4, Cacng3, Cacng5, Cacng6, Cacng7, Cacng8, Cacybp, Cad, Cadm2,
Cadm3, Cadm4, Cadps2, Cage1, Calb1, Calb2, Calcr, Calm1, Calm2, Calm3, Calml4, Calr, Calr4, Calu, Camk1, Camk2b, Camk2n2, Camkk2, Camkv, Caml, Camsap2, Camta1, Camta2, Cant1, Canx,
Cap1, Cap2, Capn1, Capn15, Capn2, Capns1, Caprin2, Capza1, Capzb, Card10, Card14, Carhsp1, Carinh, Carmil1, Cars1, Cartpt, Casc3, Cask, Caskin2, Casp2, Casp3, Casp6, Casp8ap2, Casp9, Casq2,
Cast, Castor1, Castor2, Casz1, Cav1, Cav2, Cbarp, Cbfa2t2, Cblc, Cbll1, Cbln1, Cbln3, Cbs, Cbx4, Cbx5, Cbx7, Cbx8, Cby1, Cc2d1b, Cc2d2a, Ccbe1, Ccdc102a, Ccdc106, Ccdc107, Ccdc112,
Ccdc116, Ccdc12, Ccdc122, Ccdc124, Ccdc127, Ccdc13, Ccdc134, Ccdc136, Ccdc137, Ccdc138, Ccdc14, Ccdc141, Ccdc146, Ccdc149, Ccdc150, Ccdc157, Ccdc158, Ccdc159, Ccdc160, Ccdc162, Ccdc17, Ccdc18, Ccdc186, Ccdc3, Ccdc30,
Ccdc34, Ccdc38, Ccdc40, Ccdc43, Ccdc50, Ccdc51, Ccdc57, Ccdc59, Ccdc61, Ccdc62, Ccdc63, Ccdc66, Ccdc68, Ccdc69, Ccdc71, Ccdc73, Ccdc77, Ccdc85b, Ccdc85c, Ccdc87, Ccdc89, Ccdc9, Ccdc92b, Ccdc93, Ccer1,
Cckbr, Ccl20, Ccn1, Ccna1, Ccnb1, Ccnb2, Ccnd1, Ccndbp1, Ccne1, Ccne2, Ccnf, Ccng2, Ccnh, Ccnjl, Ccnl1, Ccnl2, Ccnq, Ccny, Ccp110, Ccpg1, Ccs, Ccser1, Ccser2, Cct4, Cct5,
Cct7, Cct8, Ccz1, Cd164l2, Cd200, Cd209f, Cd22, Cd320, Cd34, Cd36, Cd44, Cd5, Cd55, Cd63, Cd82, Cd83, Cd99l2, Cdadc1, Cdan1, Cdc14a, Cdc14b, Cdc16, Cdc20, Cdc20b, Cdc25a,
Cdc25b, Cdc27, Cdc34, Cdc37, Cdc37l1, Cdc42bpb, Cdc42ep1, Cdc42ep3, Cdc42ep4, Cdc42se2, Cdc50a, Cdc6, Cdc7, Cdc73, Cdca2, Cdca4, Cdca5, Cdca7, Cdca8, Cdcp1, Cdh1, Cdh15, Cdh22, Cdh24, Cdh3,
Cdh4, Cdhr1, Cdhr4, Cdin1, Cdip1, Cdiptos, Cdk1, Cdk11b, Cdk12, Cdk14, Cdk2ap1, Cdk2ap2, Cdk5r2, Cdk5rap1, Cdk5rap2, Cdk5rap3, Cdk6, Cdk7, Cdk8, Cdk9, Cdkal1, Cdkl1, Cdkl2, Cdkl3, Cdkn1c,
Cdkn2a, Cdkn2aip, Cdkn2c, Cdkn2d, Cdpf1, Cds2, Cdt1, Cdv3, Cdyl, Cdyl2, Cebpa, Cebpd, Cebpz, Cebpzos, Celf2, Celf3, Celf6, Celsr2, Cemip, Cemip2, Cenpa, Cenpf, Cenpi, Cenpk, Cenpl,
Cenpo, Cenpp, Cenpu, Cenpv, Cep112, Cep120, Cep126, Cep128, Cep131, Cep152, Cep170, Cep19, Cep192, Cep20, Cep250, Cep295, Cep350, Cep41, Cep44, Cep55, Cep57, Cep57l1, Cep63, Cep68, Cep70,
Cep72, Cep78, Cep83, Cep85, Cep95, Cept1, Cercam, Cerkl, Cers4, Cers5, Cers6, Cert1, Cetn1, Cetn4, Cfap100, Cfap119, Cfap184, Cfap206, Cfap20dc, Cfap210, Cfap298, Cfap36, Cfap410, Cfap54, Cfap58,
Cfap61, Cfap69, Cfap74, Cfap97, Cfd, Cflar, Cftr, Cgas, Cggbp1, Cgn, Cgnl1, Chad, Chadl, Chaf1a, Chaf1b, Champ1, Chchd1, Chchd2, Chchd3, Chchd4, Chchd5, Chchd7, Chd1l, Chd2, Chd3,
Chd5, Chd6, Chd8, Chek1, Chek2, Chfr, Chic2, Chid1, Chil6, Chmp1a, Chmp2a, Chmp4c, Chmp5, Chmp6, Chn2, Chp1, Chp2, Chpf, Chpf2, Chpt1, Chrd, Chrdl1, Chrdl2, Chrm1, Chrm3,
Chrna4, Chrna9, Chrnb2, Chrnb4, Chrne, Chst10, Chst11, Chst13, Chst15, Chst5, Chst8, Chst9, Chsy1, Chtf18, Chtf8, Chtop, Chuk, Ciao1, Ciao2b, Ciao3, Ciapin1, Ciart, Cib1, Cib2, Cib3,
Cic, Cilk1, Cilp2, Cimap1d, Cimap2, Cimap3, Cinp, Cip2a, Cipc, Cirbp, Cirsr, Cisd2, Cisd3, Cish, Cit, Cited1, Cited2, Ciz1, CK137956, Ckap2, Ckap4, Ckap5, Ckb, Cklf, Ckmt1,
Cks1b, Clasrp, Clba1, Clcc1, Clcn1, Clcn2, Clcn3, Clcn6, Cldn11, Cldn12, Cldn34c1, Cldn7, Clec12a, Clec16a, Clec2l, Clgn, Clhc1, Clint1, Clk2, Clk3, Clk4, Cln5, Cln6, Clptm1, Clpx,
Clstn2, Cltc, Clu, Cluh, Clvs2, Clxn, Clybl, Cmas, Cmc4, Cmpk1, Cmss1, Cmtr1, Cmtr2, CN725425, Cnbd2, Cnbp, Cndp2, Cnep1r1, Cnih2, Cnih3, Cnih4, Cnksr1, Cnn2, Cnn3, Cnnm1,
Cnnm4, Cnot11, Cnot12, Cnot2, Cnot3, Cnot4, Cnot6l, Cnot7, Cnot8, Cnp, Cnppd1, Cnpy1, Cnpy3, Cnpy4, Cnr1, Cnst, Cntn2, Cntn4, Cntn5, Cntnap1, Cntnap2, Cntnap4, Cntrl, Cntrob, Coasy,
Cobl, Cobll1, Coch, Cog2, Cog3, Cog4, Cog5, Cog6, Col11a2, Col12a1, Col16a1, Col18a1, Col19a1, Col1a1, Col1a2, Col22a1, Col26a1, Col2a1, Col4a2, Col4a3, Col4a4, Col5a3, Col6a2, Col6a3, Col6a6,
Col7a1, Col8a2, Col9a2, Commd1, Commd10, Commd1b, Commd2, Commd3, Commd7, Commd8, Comp, Comt, Comtd1, Copa, Copb1, Copb2, Cops5, Cops6, Cops7a, Cops7b, Cops8, Cops9, Copz1, Copz2, Coq10b,
Coq2, Coq4, Coq5, Coq6, Coq9, Coro1a, Coro1b, Coro2b, Coro6, Coro7, Cotl1, Cox15, Cox16, Cox17, Cox18, Cox19, Cox20, Cox5a, Cox5b, Cox5b-ps, Cox6b2, Cox6c, Cox7a1, Cox7a2, Cox7c,
Cox8c, Coxfa4, Coxfa4l3, Cpa2, Cpd, Cpe, Cpeb1, Cpeb2, Cpeb3, Cplane1, Cplane2, Cplx1, Cplx3, Cpm, Cpne2, Cpne4, Cpne5, Cpne7, Cpne8, Cpne9, Cpped1, Cpsf1, Cpsf3, Cpsf4, Cpt2,
Cptp, Cpxm1, Cpxm2, Cpz, Crabp1, Cracdl, Cracr2a, Cracr2b, Crat, Crb2, Crbn, Crcp, Creb1, Creb3, Creb3l3, Crebl2, Crebrf, Crebzf, Creld1, Crem, Crhr1, Crhr2, Crim1, Crip1, Cript,
Crispld2, Crkl, Crlf1, Crlf2, Crlf3, Crls1, Crmp1, Crnkl1, Crocc, Crot, Crtac1, Crtc1, Cry1, Cry2, Crybg1, Crybg2, Cryl1, Crym, Cryz, Cryzl2, Cs, Csf1, Csf3r, Csgalnact1, Csgalnact2,
Csmd1, Csnk1a1, Csnk1e, Csnk1g1, Csnk2a1, Csnk2a2, Cspg4b, Cspp1, Csrnp1, Csrp1, Csrp2, Cstf3, Ctbp1, Ctbp2, Ctbs, Ctcf, Ctdsp1, Ctdspl, Ctdspl2, Cth, Cthrc1, Ctnna1, Ctnna2, Ctnna3, Ctnnb1,
Ctnnbip1, Ctnnd1, Ctnnd2, Ctns, Ctps2, Ctr9, Ctsa, Ctsc, Ctsd, Ctsf, Ctsh, Ctso, Ctsq, Ctsz, Cttnbp2, Cttnbp2nl, Ctu2, Ctxnd1, Cuedc1, Cuedc2, Cul1, Cul2, Cul3, Cul4a, Cul4b,
Cul5, Cul7, Cul9, Cuta, Cutal, Cutc, Cux1, Cux2, Cwc22, Cwh43, Cxcl16, Cxxc4, Cxxc5, Cyb561, Cyb561a3, Cyb561d1, Cyb561d2, Cyb5a, Cyb5d1, Cyb5d2, Cyb5r1, Cyb5r4, Cybc1, Cybrd1, Cycs,
Cyfip1, Cyhr1, Cyp1a1, Cyp1a2, Cyp1b1, Cyp20a1, Cyp24a1, Cyp26a1, Cyp2ab1, Cyp2d22, Cyp2r1, Cyp2w1, Cyp39a1, Cyp4f40, Cyp4x1, Cyp51, Cyren, Cyria, Cyrib, Cys1, Cysrt1, Cyth2, Czib, D130043K22Rik, D16Ertd472e,
D17H6S53E, D3Ertd751e, D430019H16Rik, D430041D05Rik, D630011A20Rik, D630045J12Rik, D6Ertd527e, D930020B18Rik, D930048N14Rik, Daam2, Dab1, Dab2ip, Dach2, Dact1, Dag1, Dagla, Dalrd3, Dao, Dap3, Dapk2, Dapk3, Daxx, Dazap1, Dazl, Dbf4,
Dbi, Dbil5, Dbndd2, Dbp, Dbr1, Dbt, Dcaf10, Dcaf11, Dcaf13, Dcaf17, Dcaf5, Dcaf6, Dcaf8, Dcdc2a, Dcdc2c, Dchs1, Dchs2, Dclk2, Dclre1a, Dclre1b, Dcph1, Dcst1, Dctd, Dctn1, Dctn5,
Dctn6, Dctpp1, Dcun1d1, Dcun1d3, Dcun1d4, Ddb1, Ddhd1, Ddi2, Ddias, Ddit3, Ddit4, Ddit4l, Ddost, Ddr1, Ddrgk1, Ddt, Ddx17, Ddx18, Ddx19a, Ddx19b, Ddx20, Ddx23, Ddx24, Ddx27, Ddx31,
Ddx39a, Ddx39b, Ddx43, Ddx46, Ddx50, Ddx51, Ddx54, Ddx55, Ddx6, Deaf1, Decr1, Decr2, Dedd, Def6, Def8, Defb18, Defb30, Degs1, Degs2, Dek, Dele1, Dennd10, Dennd1a, Dennd2c, Dennd3,
Dennd4b, Dennd6b, Denr, Depdc1b, Depdc5, Dera, Derl2, Derl3, Derpc, Desi1, Desi2, Det1, Deup1, Dgat2, Dgcr2, Dgka, Dgkg, Dgkh, Dgki, Dgkz, Dguok, Dhcr7, Dhdh, Dhodh, Dhps,
Dhrs1, Dhrs11, Dhrs13, Dhrs3, Dhrs4, Dhrs7, Dhx16, Dhx30, Dhx32, Dhx34, Dhx35, Dhx36, Dhx37, Dhx38, Dhx40, Diablo, Diaph1, Diaph3, Dido1, Dio3, Dip2a, Dip2c, Dipk1a, Dipk1c, Dipk2a,
Diras1, Dis3l, Dis3l2, Disp1, Disp2, Disp3, Dixdc1, Dkk3, Dlc1, Dlg1, Dlg3, Dlg4, Dlg5, Dlgap3, Dlgap4, Dll1, Dll3, Dlx1, Dlx2, Dlx6, Dmap1, Dmd, Dmgdh, Dmpk, Dmrt1,
Dmrt2, Dmrtb1, Dmtf1, Dmtn, Dmxl2, Dna2, Dnaaf1, Dnaaf10, Dnaaf5, Dnaaf6, Dnah10, Dnah17, Dnai2, Dnai4, Dnai7, Dnaja1, Dnaja3, Dnajb11, Dnajb12, Dnajb13, Dnajb14, Dnajb2, Dnajb5, Dnajb8, Dnajc1,
Dnajc11, Dnajc14, Dnajc15, Dnajc17, Dnajc19, Dnajc27, Dnajc5, Dnajc6, Dnajc7, Dnajc9, Dnal1, Dnal4, Dnase2a, Dnhd1, Dnlz, Dnm2, Dnmt1, Dnmt3a, Dnmt3b, Dnpep, Dnph1, Dnttip2, Doc2b, Doc2g, Dock10,
Dock3, Dock5, Dock7, Dok4, Dok7, Dolk, Donson, Dop1a, Dot1l, Dpf1, Dpf2, Dph1, Dph3, Dph6, Dpm1, Dpp10, Dpp4, Dpp6, Dpp9, Dpy19l2, Dpy19l3, Dpy19l4, Dpy30, Dpyd, Dpysl2,
Dpysl5, Dram1, Dram2, Drap1, Draxin, Drc10, Drc2, Drc3, Drd1, Drd2, Drgx, Drosha, Drp2, Dscaml1, Dsel, Dsg2, Dsn1, Dsp, Dstn, Dtd2, Dtl, Dtnbp1, Dtwd1, Dtwd2, Dtx1,
Dtx2, Duoxa1, Dus1l, Dus2, Dus4l, Dusp1, Dusp12, Dusp14, Dusp15, Dusp16, Dusp2, Dusp21, Dusp3, Dusp4, Dusp7, Dusp9, Dut, Duxf3, Dvl2, Dvl3, Dxo, Dync1i1, Dync1i2, Dync2h1, Dync2i1,
Dync2li1, Dynll1, Dynll2, Dynlrb1, Dynlt1, Dyrk1a, Dyrk1b, Dyrk2, Dyrk4, Dysf, Dzip1, Dzip3, E130114P18Rik, E2f7, E2f8, Eaf1, Eaf2, Eapp, Ears2, Ebag9, Ebf2, Ebf3, Ecd, Ece1, Ece2,
Ecel1, Echdc1, Echdc2, Echdc3, Echs1, Ecpas, Ecscr, Eda, Edc4, Eddm13, Edf1, Edn2, Edn3, Edrf1, Eef1a1, Eef1akmt1, Eef1akmt2, Eef1akmt4, Eef1b2, Eef1d, Eef1g, Eef2k, Eef2kmt, Eefsec, Eeig2,
Efcab11, Efcab14, Efcab3, Efcab6, Efcc1, Efemp1, Efemp2, Efhc1, Efhd2, Efna1, Efna3, Efna5, Efnb2, Efnb3, Efr3a, Egfem1, Egfl6, Egr1, Egr2, Egr3, Ehbp1, Ehbp1l1, Ehd1, Ehd2, Ehd3,
Ehd4, Ehmt2, Ei24, Eid1, Eif1, Eif1a, Eif2a, Eif2ak1, Eif2ak4, Eif2b1, Eif2b2, Eif2d, Eif2s3x, Eif3h, Eif3i, Eif3j1, Eif3j2, Eif3l, Eif4a1, Eif4a2, Eif4ebp2, Eif4enif1, Eif4g1, Eif4g2, Eif4h,
Eif5a, Eif6, Elac1, Elac2, Elapor1, Elavl2, Elavl3, Elf1, Elf2, Elf4, Elf5, Elfn1, Elfn2, Elk3, Ell, Ell3, Elmo2, Eln, Elob, Eloc, Elovl1, Elovl4, Elp1, Elp2, Elp4,
Emc1, Emc10, Emc3, Emc6, Emc7, Emc9, Emd, Emg1, Emid1, Eml1, Eml2, Eml3, Eml5, Eml6, Emp2, Emx1, Emx2, En2, Enah, Enc1, Eng, Engase, Enkd1, Enkur, Eno1,
Eno2, Enpp1, Enpp4, Enpp5, Ensa, Entpd1, Entpd3, Entpd7, Entr1, Entrep1, Entrep3, Eny2, Epas1, Epb41, Epb41l1, Epb41l4b, Epb41l5, Epc1, Epc2, Epdr1, Epg5, Epha1, Epha2, Epha5, Epha6,
Epha7, Epha8, Ephb2, Ephb3, Ephb4, Ephb6, Ephx2, Ephx4, Epm2a, Epn1, Epn2, Epn3, Epo, Eprs1, Eps15, Eps8, Eps8l2, Eral1, Erbb2, Erc2, Ercc1, Ercc2, Ercc4, Ercc5, Ercc6l,
Ercc6l2, Ercc8, Erfe, Erg28, Ergic1, Ergic2, Ergic3, Eri2, Eri3, Erich2, Erlin1, Ermp1, Ern2, Ero1a, Erp29, Erp44, Esam, Esco1, Esf1, Espl1, Espn, Espnl, Esr1, Esrp1, Esrra,
Esrrg, Ess2, Esyt2, Etfa, Etfdh, Etfrf1, Ets1, Etv5, Etv6, Eva1c, Evc2, Evi5l, Evl, Evpl, Exd1, Exd2, Exo1, Exo5, Exoc2, Exoc3, Exoc5, Exoc7, Exoc8, Exog, Exosc1,
Exosc3, Exosc4, Exosc5, Exosc7, Exosc8, Exosc9, Ext1, Extl3, Eya1, Eya2, Eya3, Ezh1, Ezr, F13a1, F2r, F3, Fa2h, Faah, Faap100, Faap20, Fabp3, Fabp5, Fads1, Fads2, Fads3,
Fads6, Faf2, Fah, Faim, Fam110a, Fam110b, Fam110c, Fam114a1, Fam114a2, Fam117b, Fam124a, Fam131a, Fam133b, Fam13c, Fam149b, Fam161a, Fam161b, Fam162a, Fam163b, Fam167a, Fam168b, Fam169a, Fam169b, Fam171a2, Fam171b,
Fam174b, Fam174c, Fam178b, Fam193a, Fam199x, Fam20a, Fam20c, Fam216a, Fam217b, Fam221a, Fam221b, Fam222a, Fam222b, Fam227a, Fam227b, Fam228a, Fam229a, Fam229b, Fam234a, Fam234b, Fam241b, Fam3c, Fam47e, Fam50a, Fam53a,
Fam53c, Fam72a, Fam76a, Fam76b, Fam78b, Fam81a, Fam89a, Fam89b, Fam90a1b, Fanca, Fancc, Fancd2, Fance, Fancg, Fank1, Far2, Farp2, Fars2, Farsa, Farsb, Fastk, Fastkd1, Fastkd3, Fastkd5, Fat1,
Fat4, Fau, Faxc, Fbh1, Fbl, Fblim1, Fbln5, Fbln7, Fbn1, Fbn2, Fbrs, Fbrsl1, Fbxl13, Fbxl17, Fbxl18, Fbxl19, Fbxl2, Fbxl20, Fbxl21, Fbxl3, Fbxl4, Fbxl5, Fbxl7, Fbxl8, Fbxl9,
Fbxo10, Fbxo11, Fbxo17, Fbxo21, Fbxo24, Fbxo25, Fbxo27, Fbxo3, Fbxo30, Fbxo32, Fbxo33, Fbxo36, Fbxo39, Fbxo41, Fbxo43, Fbxo46, Fbxo5, Fbxo7, Fbxw2, Fbxw27, Fbxw4, Fbxw5, Fbxw7, Fbxw9, Fcgr2b,
Fcho1, Fchsd1, Fchsd2, Fdxacb1, Fdxr, Fech, Fer1l5, Fermt2, Fez1, Fezf2, Ffar1, Fgd4, Fgd5, Fgd6, Fgf10, Fgf12, Fgf13, Fgf15, Fgf18, Fgf2, Fgf22, Fgf3, Fgf4, Fgf5, Fgf8,
Fgf9, Fgfr1, Fgfr1op2, Fgfr2, Fgfr3, Fhad1, Fhip1b, Fhip2b, Fhit, Fhl1, Fhl2, Fhl4, Fhod1, Ficd, Fign, Fignl1, Filip1l, Fip1l1, Fis1, Fitm1, Fitm2, Fiz1, Fkbp1a, Fkbp1b, Fkbp2,
Fkbp3, Fkbp5, Fkbp6, Fkbp8, Flcn, Flii, Flna, Flnc, Flot1, Flot2, Flrt2, Flt3l, Flvcr2, Flywch1, Flywch2, Fmn2, Fmnl2, Fmnl3, Fmr1, Fnbp1, Fnbp1l, Fndc1, Fndc3a, Fndc3c1, Fndc4,
Fndc5, Fnip2, Fosb, Fosl2, Foxa1, Foxa3, Foxb2, Foxf1, Foxf2, Foxj1, Foxj2, Foxj3, Foxk1, Foxk2, Foxl1, Foxl2, Foxl3, Foxm1, Foxn1, Foxn3, Foxn4, Foxo3, Foxo4, Foxo6, Foxp1,
Foxp2, Foxp4, Foxred1, Foxred2, Fpgs, Fpgt, Fra10ac1, Frat2, Frg2f1, Frmd4a, Frmd4b, Frmd5, Frmd6, Frmd8, Frrs1l, Frs3, Fry, Fscn1, Fsd1l, Fst, Fstl1, Fstl3, Fstl5, Fth1, Ftl1,
Fuom, Furin, Fut8, Fuz, Fv1, Fxn, Fxr1, Fxr2, Fxyd1, Fxyd7, Fyb1, Fyco1, Fyn, Fzd3, Fzd4, Fzd6, Fzr1, G2e3, G3bp2, G430095P16Rik, G6pc3, Gaa, Gab1, Gabarap, Gabarapl2,
Gabbr1, Gabra1, Gabra2, Gabra4, Gabrb1, Gabrd, Gabrg3, Gabrq, Gabrr2, Gadd45a, Gadd45b, Gadd45g, Gak, Gal, Gal3st1, Gal3st3, Gale, Galk1, Galk2, Galns, Galnt1, Galnt10, Galnt11, Galnt13, Galnt16,
Galnt18, Galnt2, Galnt4, Galnt6, Galr2, Galr3, Galt, Gamt, Ganab, Ganc, Garem1, Garem2, Garin5a, Garre1, Gas2, Gas2l1, Gas2l3, Gas7, Gask1a, Gata1, Gata2, Gata3, Gata4, Gatad1, Gatad2b,
Gatc, Gatd1, Gatd3a, Gatm, Gba2, Gbp8, Gbp9, Gca, Gcat, Gcc1, Gcc2, Gcdh, Gcgr, Gchfr, Gclm, Gcn1, Gcnt1, Gdap1l1, Gdap2, Gde1, Gdf3, Gdf6, Gdf9, Gdpd1, Gdpd3,
Gdpd5, Gdpgp1, Gem, Gemin2, Gemin4, Gemin7, Gen1, Get4, Gfm1, Gfpt1, Gfpt2, Gfra1, Gfra2, Gfra3, Gfus, Gga2, Gga3, Ggact, Ggct, Ggcx, Ggh, Ggn, Ggnbp1, Ggnbp2, Ggps1,
Ggt5, Ggt7, Ghitm, Ghsr, Gin1, Ginm1, Gins1, Gins2, Gins4, Gipc1, Gipc2, Gipc3, Git1, Gja3, Gja4, Gjb2, Gjb6, Gjd2, Gk, Gk5, Gkap1, Gla, Glb1l, Glb1l2, Gle1,
Gli1, Gli2, Gli3, Glipr2, Glis1, Glmn, Glod4, Glp1r, Glra1, Glrx2, Gls, Gls2, Glt1d1, Glt28d2, Gltd3, Gltp, Glul, Glyr1, Gm10153, Gm10306, Gm10308, Gm1043, Gm10447, Gm10549, Gm10644

Transcription factor: Btaf1 (B-TFIID TATA-box binding protein associated factor 1)
